HOXD11 (homeobox D11)
Homo sapiens, ChEA3, Enrichr query co-occurrence library

Content: the 300 genes that most often appear with the factor in gene lists submitted for enrichment analysis

Co-occurring genes (295):
HOXD10, HOXD13, HOXD9, HOXA10, HOXD8, HOXC10, HOXD12, HOXA11, HOXA9, HOXC6, HOXA13, OSER1, FOXC1, HOXC13, EN1, HOXC4, GATA3, HOXC9, CXCL10, TINAGL1, HOXA5, MECOM, PITX2, BHLHE40, PITX1,
AURKB, HOXC8, FOXA1, HOXB5, HOXA7, DLX2, NR2F2, FOXC2, FOXD1, SOX9, TWIST1, TFAP2A, DLX1, HOXB9, HOXC11, CPA4, WNT5A, PAX6, FOXQ1, HOXB6, HOXD3, NR2F1, ZIC2, MSX2, OSR2,
FOXF2, EMX2, SLC6A2, LHX2, HOXB7, EVX2, SOX2, PXDN, HOXB3, GBX2, HMGA2, HOXD1, HOXD4, ONECUT2, ALX4, HAND2, FOS, LPAR1, ISL1, CACNA1A, BARX1, IGFBP3, SHOX2, SIX2, COL1A1,
ALDH1A2, CYP1B1, PRRX1, SIX1, EN2, DLX5, WT1, MNX1, ZIC1, GATA4, HOXB13, PDGFRA, ADM, MSX1, GATA6, TBX2, MRTFA, MAFB, HOXB8, ADAM12, LHX9, TBX15, LEF1, HOXC5, DMRTA2,
PPARG, HOXA4, LHX1, MEIS2, HOXA2, EBF3, TGFBI, MEIS1, CDX2, PAX3, PROX1, BCL11A, COL2A1, FOXG1, SIM2, FOXA2, SOX11, FOSB, SFRP1, SFRP2, COMP, TBX1, TFAP2B, FOXF1, IRX3,
DMRT2, IGFBP2, IGFBP5, JUN, EGR2, EBF1, NCOA3, PAX9, EGR3, TBX3, CADPS2, CXCL14, LOX, LMX1B, GREM1, LOXL2, HOXB2, ATF3, NR2E1, C1QTNF1, TFAP2C, PHOX2B, DLX6, TWIST2, NR5A1,
CRABP2, PCDH7, ASIC2, SGK1, EGR1, IGF2, FOSL1, KLF4, SNAI2, LGALSL, CDH11, OTX1, CCN2, INSM1, COL11A1, SLIT2, HOXA1, DLEC1, ALX1, GATA2, SP8, MME, CCND2, TCF21, INHBA,
ALDH1A3, BMP2, SALL1, FST, EBF2, NR4A2, CDKN2A, CRLF1, FOXD3, HOXA3, MAF, TBX4, RUNX1, TLX1, JUNB, MELTF, HOOK1, PTP4A3, DDR2, HHAT, POU3F3, DES, COL12A1, TBX18, SOX17,
RORA, PTGS2, TNC, FGFR2, CCL2, FOXB1, GAD1, EVX1, FLI1, SERPINE1, GDF15, IGF2BP1, FBN2, DKK1, ZEB2, HS3ST3A1, GAS1, POU4F1, VSIG2, NR4A3, FZD9, NRN1, GDNF, CYP26B1, PCDHGA5,
CDKN1A, PLPPR3, BMP4, TBX5, MLF2, DLK1, NEFL, GFI1, HLX, MMP9, FOXL2, DSP, MOCOS, SERPINB8, CCN1, HAND1, PGF, IRX2, DLX4, THBS2, ID1, GSC, NPPC, NPNT, PAX7,
CADM1, TLX3, HIC1, ID4, ESRRG, BDNF, PTHLH, SLIT1, NPRL3, ACTA2, CYP26A1, COL6A3, ID3, IL6, COL1A2, HOXA6, REXO2, EOMES, NPTX1, IRX4, PENK, PRDM16, EMX1, FEV, CCND1,
BARX2, ESR1, KRT17, FOXD2, LHFPL3, ISL2, SATB2, PRRX2, ACTA1, SMAD6, MYB, FN1, ELAVL2, HOOK2, VCAN, PLAU, NELL2, SMOC2, KRT7, POU4F2
